# ZNF511 (zinc finger protein 511)

Organism: Homo sapiens
Source: ChIP-Atlas target genes
Method: ChIP-seq peaks within 1 kb of the transcription start site, averaged over public experiments; at most 1,000 genes are listed

Genes ranked by mean peak score (1000):
NPAS4, XKR7, IQSEC3, MTRNR2L2, MTRNR2L8, RAB37, RANBP3, HTR5A, CELSR3, GLRA1, L1CAM, CPLX2, CHGB, LHFPL5, SLC39A3, BARHL1, SNAP25, IRF9, HPCA, NTSR2, WDR74, PRMT5, STAT3, PTPRN, MAPK8IP2,
STMN3, HES3, EPHA10, POLR2J3, NPPB, RBM28, NRL, IPO4, VGF, CDIP1, LEMD3, SST, SLC7A6OS, PRMT7, PIK3R3, KATNA1, G6PC3, SRRM3, CENPA, KCNK12, KDM3A, C12orf57, CDK5RAP1, GTF3C3, NRSN1,
CCDC92B, RNF130, TMEM181, GRM1, DDX1, KCNH6, NME1-NME2, NME1, CHRNB2, LRRC59, RABGGTA, KANSL3, SIRT4, CYB5R4, H4C12, GDAP1L1, SPOP, AARS2, PLEKHM3, SCAMP5, PCNA, IKZF3, TEFM, GCFC2, MED23,
POLR3E, HS3ST2, TTI2, MRPS18C, HELQ, MMP24, NSUN5, MRPS23, MOB4, KLF11, INTS12, GSTCD, IFT38, SF3A3, PMVK, SLC12A5, RPS7, IDH3B, SVOP, GRM2, WDR36, PSMF1, SMG8, STX16, TIGD1,
SLC45A4, EIF4E2, TMEM242, SNRPB, PDE1C, ABCA3, SEC14L1, CSTF1, AURKA, UBE2Q1, TINF2, POLDIP3, VWC2L, NDUFAF5, ESF1, ANK1, NDUFAF1, RFC1, CPPED1, FMNL3, STK25, OGDHL, TRIM74, NEURL2, CTSA,
PTPRS, AAR2, SCFD1, SEZ6, DPY19L4, MRPL45, POLR2C, PEX3, MARCHF4, ADAT2, E2F6, SCAND1, DDX18, USP14, EIF2B3, NDUFS3, KBTBD4, SULT1A4, SULT1A3, TRIP4, PSMD3, AP3S2, SLC33A1, H4C3, DNAJC6,
NUP107, UTP3, CEP295, RGPD2, RGPD1, LDAH, SEZ6L2, ASPHD1, HEMK2, SMARCD2, VPS25, PGBD5, MTF2, TACO1, RPL38, EVI5, LOC112694756, LOC110384692, HDAC2, C4B_2, C4B, C4A, KCNH4, CCAR2, WASHC2C,
SRFBP1, FANCL, DCP1A, SLC44A1, S100A8, GINS1, SSBP1, FOSL2, FANCD2, ALKBH2, PRKDC, PET117, MCM4, KAT14, SF3B6, FAM228B, CCDC107, PAFAH2, RPL27, NSA2, GFM2, TMX3, TMEM101, CCDC102B, DHDDS,
CWC25, MTIF2, GPR6, CBFA2T2, FAM227B, DTWD1, MDP1, COX16, SDHAF3, E2F3, MRPL44, GJA10, HBQ1, ARL6IP1, OPA1, SCRT1, NPRL2, CYB561D2, NHLRC1, GTF2H2C_2, GTF2H2C, DTD2, VPS29, RAD9B, NDUFS7,
DRAP1, C11orf68, AIP, RBM45, NFAT5, MRPL19, ZNF843, NCBP3, AATF, VTA1, NMBR, METTL9, ODC1, UNC80, SRP19, MRPL58, HEATR5A, BAIAP2, TSPAN10, NPLOC4, ZSCAN12, PHF1, NUF2, ZC3H6, UBE2Z,
PRRG2, POLR1H, NOSIP, SNF8, OXA1L, FUS, EAPP, TBC1D13, SLBP, BRF2, ACTR3, SNRPB2, SNAP47, RPS13, JMJD4, NPDC1, CLCN7, TIMM13, POLR2J, SMG5, NR1H2, NOL7, TMEM186, PMM2, NOC3L,
SUPT3H, PTP4A2, ZFYVE27, TVP23B, TMA16, SGTA, SCGN, AP3B2, TRA2B, TATDN3, RPS15, NSL1, ANKRD36C, SLC25A10, CDC16, RNASEH1, CHRM4, HMGA1, CCR7, ABT1, SMC3, KDM1A, WFDC3, VPS33A, STK4,
DNTTIP1, ZCCHC4, ANKRD36, WDR48, SCN11A, NUP54, EIF3C, KAT5, YARS1, UQCC1, S100PBP, RPL31, CERS6, RBM12, PDE12, CPNE1, NDUFA12, ACAD9, TRIB1, CTNNB1, ZNF286A, ZBTB40, TCFL5, SLC30A6, RBSN,
COMMD1, RBL1, ABHD16A, KLHL20, H4C2, DHRS4, DYNLT2, H4C4, ERMARD, C19orf53, U2SURP, CHGA, UBAP2L, RPS15A, ETV4, LTAP1, AHCY, ACSL6, USP4, TPH2, USP30, SF3A2, PLEKHJ1, CASP8, ANAPC11,
ALYREF, SURF6, RTEL1, RPL29, RAB5IF, PGRMC2, ESYT3, LMCD1, ZNF165, RANBP2, POLR3D, ANO10, ABHD5, YIPF2, TIMM29, UTP11, SECISBP2L, MC1R, FITM2, ASB6, ZFPM1, RPL5, CSTPP1, UQCC6, SOS1,
KCTD5, COPS7B, CRLS1, ZNF23, UBA52, TSSC4, RFC4, MRPL38, GFM1, CCT4, RAD54L2, LARP1, HES6, GINS3, STAT1, SCAF11, EZH1, NME6, HRH3, UBXN6, TOMM5, SCRT2, RBM17, CCDC59, ASF1A,
LONP2, ABCC11, TRIAP1, NDUFAB1, HDAC4, FBLL1, BFAR, TRMT6, TM9SF1, NID1, MCM8, CCDC126, ARL14EP, LAMP1, DHX8, CMTR2, TNFRSF10D, THUMPD1, SLC35A3, NR1H3, GTF2H2, FOXJ3, EIF3G, ACP2, SAYSD1,
UBOX5, SNX17, KIF16B, GPR158, GALK2, FASTKD5, EIF2B4, COPS2, CHD8, TTI1, SLC37A4, RPRD1B, ADPRS, TK1, PIKFYVE, ATR, TBC1D19, NGEF, MRPL40, HIRA, DEF6, MITD1, YKT6, KLHDC4, RPL10A,
MDN1, KNL1, FRA10AC1, RPL28, AQR, NOP58, H4C11, TMEM208, PIGL, FBXL9P, FAM162A, MIX23, CAMLG, ZNF460, PRICKLE4, PRADC1, PPP4R3B, MFF, INO80C, FRS3, FAAH, CCT7, CCNL1, C17orf75, ATIC,
RPS6, UGGT1, SGF29, REXO5, PPP6R1, MEST, ERI2, SSNA1, HEXA, DDX56, ANAPC2, ALG10B, INO80B, USPL1, TNFRSF21, NDUFA6, HMGB1, SUMO1, SULT1A1, SRP54, FUT5, TOX4, RAB2B, PNPT1, EXOSC6,
CDIPT, PUS1, GORASP2, FASTKD1, CX3CL1, C10orf88, XRN2, TOB2, THOC5, SPHK1, SNRPD1, NSFL1C, KRTAP3-1, CNEP1R1, CLVS1, PRDX1, HIBCH, DCAF11, ANP32E, TUT1, KIFC1, GOSR1, CCDC88A, ZNFX1, SLC25A21,
RUNDC3A, PALB2, MRPL16, DCTN5, CKLF-CMTM1, CKLF, YAE1, RMND1, NAGK, DCPH1, TAB1, SLC24A1, INTS14, AJUBA, MRPL1, MCOLN1, CRNKL1, CFAP61, CDK4, CCNC, SLC35E1, NHEJ1, MRPL3, AGGF1, STX18,
LSG1, DRG2, COX18, COASY, PHF20, DUS1L, ZNF461, TAF11, SPG11, SNRPE, NIP7, NECAP2, COG8, ABCC6, CRBN, COMMD4, TOMM34, TAF3, SUGP2, SKIC2, NELFE, ARMC6, RSL1D1, CUL9, APMAP,
ACYP2, ABCF1, SLC25A36, SEC23A, PIP4P1, NUP62, MOGS, MAN2C1, LDHA, IL4I1, DMAP1, ATF5, ANKS4B, ZSWIM7, TTC19, PLS1, NOL11, MDM4, DSTYK, ZNF280C, SH3GL1, RPL23, MRPS31, TTPAL, SLX1B,
SLX1A, NET1, DUS2, DDX28, BOLA2B, BOLA2, TEX10, RPS3A, RPL37A, NANP, CSRNP2, MARCHF8, KLB, GNG4, SACK1D, CNPY3, ZNF292, RTF2, PYURF, PIGY, NFKBIA, HERC3, SAXO1, RRAGA, ROMO1,
RAB18, NFS1, MRPS10, MRPL53, HEXIM1, GOLT1A, C6orf89, NOB1, DCLRE1C, CCDC83, ASCC1, ANAPC16, TUBD1, IFT56, SCAPER, RPS6KB1, RPL26L1, PDHB, DNAJC24, DCDC1, COPS7A, ZBTB4, WDR24, PRPF6, PPIP5K2,
POLR2A, GIN1, DCAF10, UBFD1, TBC1D15, SNU13, PKLR, PAXBP1, INTS5, EARS2, ARHGAP27, ITPR1, DQX1, PIGU, MRPL10, LRRC46, CNTRL, C5, RINT1, PCBP2, NOC4L, MRPL39, KRR1, F7, DDX51,
TOMM6, SPRYD4, NR1D1, COPS4, UNC50, TRMT61B, RAP1GAP, MRPS16, EIF2D, COA5, NUP35, ILF3, ESCO1, ATP6V1B2, ZNF205, SMG1, RHOT2, KDM2A, EBAG9, DPH1, RUSF1, RRN3, R3HCC1, PDS5A, HTR1A,
FGA, FAM177A1, ATXN2L, TEX14, SLC35B1, RPTOR, RPS6KB2, RAD51C, ZKSCAN4, TMEM41A, TJAP1, SETD6, PSMA6, CITED2, TMC7, STEAP1, SMIM5, RAD50, FAN1, DPP9, ZNF337, WDR11, MIA2, METTL2A, LONP1,
CATSPERD, BIRC6, RPL37, MAP2K2, AP5S1, SLMAP, DIABLO, CIAO2B, CES2, BANP, USP37, TOMM22, RRP15, RARS1, PODXL2, NXF1, CNOT9, UCHL5, RO60, NOP14, GRK4, ACY1, ZNF425, ZNF398, TRIM44,
PTGES3, POLR3B, HMGN4, FAM120B, ZCCHC7, RPS8, MTHFD1, KRI1, GBA1, CHEK1, MNAT1, KIF3B, FOXQ1, BOLA2-SMG1P6, B3GAT3, ALG10, SNAI1, NFATC3, GNAI2, CCDC86, BSDC1, AURKAIP1, AKAP11, TRAPPC6B, H4C15,
H4C14, DNAJC2, AMZ2, ZBTB45, SMIM8, RIF1, IQCB1, HAL, EAF2, ZCWPW1, TRIM46, SH2B1, MEPCE, KRTCAP2, ANKRD40, ALG1, SMPD4, RBBP5, RAF1, OSBPL7, MZT2B, GOPC, DPP8, USP42, TTC4,
SUPT7L, SLC4A1AP, SIRT6, FAM8A1, ANKRD24, NBPF1, MTX2, MIEN1, LAP3, HBS1L, ZNF878, WDR70, TRMT2A, RPS20, RANBP1, PDRG1, EIF3F, DDX46, PMPCA, PDGFB, NUDT13, KLHL12, ENTR1, CRB1, THADA,
CDK11A, THUMPD3, TAF5, COPS8, ATXN1L, ZNF212, UBR2, RSPH3, OSBPL8, MTHFD1L, MST1, MANBAL, GID8, DIDO1, DCPS, STXBP2, PPARD, EFTUD2, DNAAF19, ATP5MC2, TXNIP, TSR1, SGSM2, RHBDD1, NAGPA,
MRPS35, IRS1, GGA2, EIF3CL, DIP2C-AS1, CASP10, C18orf21, ATP23, APOA2, USP32, PSMD12, COQ5, TRPC4AP, TMEM106B, RPS3, NOP9, DHRS1, CBX1, ZNF473, VRK3, USP36, TMEM230, SMIM26, POLG, HSPE1-MOB4,
HSPE1, HSPD1, DBI, C2orf76, ARK2N, TANK, LRRC37A3, TOR1AIP1, STAU1, DDX27, CNPPD1, ZNF629, TPD52L2, SRARP, SNRNP200, SLIRP, ORAI3, OGT, MMUT, HIKESHI, GRN, COMMD2, CENPQ, ALKBH1, TSFM,
TM9SF4, TCIRG1, PUS10, PEX13, PDCL3, GOLGA8A, EIF2B5, DNAJC25-GNG10, DNAJC25, CA5A, STOML2, GZF1, ALDOC, UFL1, TBCB, POLR2I, NABP1, IMPDH2, GMCL1, ADPGK, RWDD1, RBPJ, PCK2, P4HA1, MBIP,
GPN3, FAM216A, COX7A2, ANKAR, WDR55, TAOK2, SMN2, SMN1, MKRN1, FRG1, DNMT3A, DGAT1, BIRC5, BCL2L11, ZNHIT3, ZC3H7A, STAM2, REXO4, PMS2, EEF2K, COPS6, AIMP2, SPAST, SCO1, NDUFB7,
NBEAL1, JAML, CDCA7, YJU2B, C5orf34, ADPRM, VIRMA, TSN, TOP3B, SPAG4, RSRP1, RLF, PCOTH, NKAP, MIPEP, MCRS1, IPO13, HARS2, HARS1, GOT2, DUSP12, DENR, DDX19A, AKR1A1, ZNF184,
PYGB, PDCD11, NAT10, LARS2, CFAP20, C9orf85, UQCC4, ATP5MK, APOL2, ABHD17B, YME1L1, XYLB, WNT2B, PTPN4, NCOA7, LUC7L2, LAMTOR5, IST1, FMC1-LUC7L2, FMC1, ELOVL3, DHRS13, APPBP2, RABGEF1, MLLT1
